Organism: Caenorhabditis elegans
Source: WormEnrichr library RNAi Phenotypes WormBase 2018
Set type: genes associated with a phenotype

Genes (27):
- aqp-1 (Aquaporin)
- atg-7 (Ubiquitin-like modifier-activating enzyme ATG7)
- bec-1 (Beclin homolog)
- bli-3 (Dual oxidase 1)
- cdc-25.1 (M-phase inducer phosphatase cdc-25.1)
- ced-1 (Cell death abnormality protein 1)
- clc-1 (Claudin)
- clec-60 (VWFA domain-containing protein)
- clec-65 (C-type lectin domain-containing protein)
- clec-87 (C-type lectin domain-containing protein 87)
- duox-2 (NAD(P)H oxidase (H2O2-forming))
- egl-30 (Guanine nucleotide-binding protein subunit alpha)
- egl-8 (1-phosphatidylinositol 4,5-bisphosphate phosphodiesterase;1-phosphatidylinositol 4,5-bisphosphate phosphodiesterase beta egl-8;Phosphoinositide phospholipase C)
- gly-13 (Putative alpha-1,3-mannosyl-glycoprotein 2-beta-N-acetylglucosaminyltransferase)
- hsf-1 (Heat shock transcription factor hsf-1)
- let-70 (Ubiquitin-conjugating enzyme E2 2)
- lgg-1 (Protein lgg-1)
- lys-1 (Lysozyme-like protein 1)
- lys-2 (Lysozyme-like protein 2)
- lys-7 (Lysozyme-like protein 7)
- lys-8 (LYSozyme)
- pmk-1 (Mitogen-activated protein kinase pmk-1)
- scav-1 (SCAVenger receptor (CD36 family) related)
- sek-1 (Dual specificity mitogen-activated protein kinase kinase sek-1)
- spp-1 (Saposin B-type domain-containing protein)
- T07C4.3 (ANK_REP_REGION domain-containing protein)
- tir-1 (ADP-ribosyl cyclase/cyclic ADP-ribose hydrolase;NAD(+) hydrolase tir-1;Sterile alpha and TIR motif-containing protein 1)

Gene list: pathogen induced death increased WBPhenotype:0001271
